# hormone activity (GO:0005179)

Organism: Homo sapiens
Source: miEAA, GO Annotations indirect mature

microRNAs (359):
hsa-let-7a-5p, hsa-let-7b-5p, hsa-let-7c-5p, hsa-let-7d-5p, hsa-let-7e-5p, hsa-let-7f-5p, hsa-let-7g-5p, hsa-let-7i-5p, hsa-miR-1-3p, hsa-miR-107, hsa-miR-10a-3p, hsa-miR-10b-5p, hsa-miR-1178-5p, hsa-miR-1199-5p, hsa-miR-1237-5p, hsa-miR-124-3p, hsa-miR-125a-5p, hsa-miR-125b-5p, hsa-miR-1271-3p, hsa-miR-1273h-5p, hsa-miR-1277-5p, hsa-miR-1279, hsa-miR-128-3p, hsa-miR-1281, hsa-miR-1289,
hsa-miR-129-5p, hsa-miR-1294, hsa-miR-1298-5p, hsa-miR-1305, hsa-miR-130a-3p, hsa-miR-130b-3p, hsa-miR-130b-5p, hsa-miR-133a-3p, hsa-miR-140-3p, hsa-miR-142-3p, hsa-miR-147a, hsa-miR-148a-3p, hsa-miR-148b-3p, hsa-miR-149-3p, hsa-miR-152-3p, hsa-miR-155-5p, hsa-miR-16-5p, hsa-miR-18b-5p, hsa-miR-1908-5p, hsa-miR-190a-3p, hsa-miR-190a-5p, hsa-miR-190b-5p, hsa-miR-1911-3p, hsa-miR-192-5p, hsa-miR-193b-3p,
hsa-miR-199a-3p, hsa-miR-199a-5p, hsa-miR-19a-5p, hsa-miR-19b-1-5p, hsa-miR-19b-2-5p, hsa-miR-202-3p, hsa-miR-203a-3p, hsa-miR-208a-3p, hsa-miR-208b-3p, hsa-miR-211-3p, hsa-miR-2113, hsa-miR-214-5p, hsa-miR-215-5p, hsa-miR-218-5p, hsa-miR-223-5p, hsa-miR-224-5p, hsa-miR-2276-5p, hsa-miR-2277-3p, hsa-miR-24-3p, hsa-miR-26a-5p, hsa-miR-26b-5p, hsa-miR-27a-3p, hsa-miR-28-5p, hsa-miR-297, hsa-miR-299-3p,
hsa-miR-29a-3p, hsa-miR-29b-3p, hsa-miR-29c-3p, hsa-miR-301a-3p, hsa-miR-301b-3p, hsa-miR-302a-5p, hsa-miR-3065-5p, hsa-miR-30b-3p, hsa-miR-30b-5p, hsa-miR-30c-1-3p, hsa-miR-30c-2-3p, hsa-miR-30c-5p, hsa-miR-31-3p, hsa-miR-3121-3p, hsa-miR-3122, hsa-miR-3127-3p, hsa-miR-3148, hsa-miR-3165, hsa-miR-3178, hsa-miR-3180, hsa-miR-3180-3p, hsa-miR-3183, hsa-miR-3190-5p, hsa-miR-3191-5p, hsa-miR-3194-3p,
hsa-miR-3195, hsa-miR-3196, hsa-miR-3197, hsa-miR-328-5p, hsa-miR-329-3p, hsa-miR-335-5p, hsa-miR-33a-5p, hsa-miR-33b-3p, hsa-miR-33b-5p, hsa-miR-34a-5p, hsa-miR-3529-5p, hsa-miR-3606-3p, hsa-miR-361-3p, hsa-miR-3611, hsa-miR-362-3p, hsa-miR-363-5p, hsa-miR-3658, hsa-miR-3666, hsa-miR-3672, hsa-miR-3680-3p, hsa-miR-3689a-3p, hsa-miR-3689b-3p, hsa-miR-3689c, hsa-miR-3689d, hsa-miR-375-3p,
hsa-miR-377-3p, hsa-miR-377-5p, hsa-miR-379-5p, hsa-miR-383-3p, hsa-miR-3913-5p, hsa-miR-3927-3p, hsa-miR-3929, hsa-miR-3941, hsa-miR-3960, hsa-miR-3973, hsa-miR-412-3p, hsa-miR-421, hsa-miR-4264, hsa-miR-4273, hsa-miR-4279, hsa-miR-4282, hsa-miR-4284, hsa-miR-4286, hsa-miR-4295, hsa-miR-431-5p, hsa-miR-432-5p, hsa-miR-4328, hsa-miR-433-3p, hsa-miR-4433a-3p, hsa-miR-4442,
hsa-miR-4458, hsa-miR-4474-5p, hsa-miR-4478, hsa-miR-4479, hsa-miR-4487, hsa-miR-4488, hsa-miR-4495, hsa-miR-449b-3p, hsa-miR-4500, hsa-miR-4504, hsa-miR-4508, hsa-miR-450a-1-3p, hsa-miR-450b-5p, hsa-miR-4537, hsa-miR-454-3p, hsa-miR-455-3p, hsa-miR-4649-3p, hsa-miR-4662a-3p, hsa-miR-4662a-5p, hsa-miR-4668-3p, hsa-miR-4697-5p, hsa-miR-4699-5p, hsa-miR-4701-5p, hsa-miR-4706, hsa-miR-4710,
hsa-miR-4711-3p, hsa-miR-4713-5p, hsa-miR-4722-5p, hsa-miR-4723-3p, hsa-miR-4727-5p, hsa-miR-4728-3p, hsa-miR-4728-5p, hsa-miR-4731-5p, hsa-miR-4749-5p, hsa-miR-4753-3p, hsa-miR-4768-5p, hsa-miR-4769-3p, hsa-miR-4781-5p, hsa-miR-4789-3p, hsa-miR-4789-5p, hsa-miR-4797-3p, hsa-miR-4797-5p, hsa-miR-4798-5p, hsa-miR-483-3p, hsa-miR-485-5p, hsa-miR-486-3p, hsa-miR-488-3p, hsa-miR-495-3p, hsa-miR-499a-3p, hsa-miR-499a-5p,
hsa-miR-499b-3p, hsa-miR-5001-3p, hsa-miR-5007-5p, hsa-miR-5010-3p, hsa-miR-5011-5p, hsa-miR-505-3p, hsa-miR-507, hsa-miR-5090, hsa-miR-513a-3p, hsa-miR-513c-3p, hsa-miR-515-3p, hsa-miR-5193, hsa-miR-519e-3p, hsa-miR-520d-5p, hsa-miR-524-5p, hsa-miR-539-5p, hsa-miR-542-3p, hsa-miR-544a, hsa-miR-548a-5p, hsa-miR-548aa, hsa-miR-548ab, hsa-miR-548ac, hsa-miR-548ad-5p, hsa-miR-548ae-5p, hsa-miR-548ak,
hsa-miR-548am-5p, hsa-miR-548ap-3p, hsa-miR-548ap-5p, hsa-miR-548aq-5p, hsa-miR-548ar-5p, hsa-miR-548as-5p, hsa-miR-548au-5p, hsa-miR-548ay-5p, hsa-miR-548b-5p, hsa-miR-548bb-3p, hsa-miR-548bb-5p, hsa-miR-548c-5p, hsa-miR-548d-3p, hsa-miR-548d-5p, hsa-miR-548e-5p, hsa-miR-548h-3p, hsa-miR-548h-5p, hsa-miR-548i, hsa-miR-548j-5p, hsa-miR-548o-5p, hsa-miR-548t-3p, hsa-miR-548w, hsa-miR-548y, hsa-miR-548z, hsa-miR-550a-3-5p,
hsa-miR-550a-5p, hsa-miR-557, hsa-miR-559, hsa-miR-567, hsa-miR-5680, hsa-miR-5682, hsa-miR-5688, hsa-miR-5691, hsa-miR-5708, hsa-miR-574-5p, hsa-miR-576-5p, hsa-miR-588, hsa-miR-603, hsa-miR-605-5p, hsa-miR-6074, hsa-miR-6086, hsa-miR-6134, hsa-miR-627-5p, hsa-miR-629-3p, hsa-miR-648, hsa-miR-6499-3p, hsa-miR-6507-5p, hsa-miR-6513-5p, hsa-miR-6514-3p, hsa-miR-6516-5p,
hsa-miR-660-3p, hsa-miR-663a, hsa-miR-664a-3p, hsa-miR-665, hsa-miR-670-3p, hsa-miR-6721-5p, hsa-miR-6727-5p, hsa-miR-6728-3p, hsa-miR-6729-3p, hsa-miR-6734-3p, hsa-miR-6738-3p, hsa-miR-6739-3p, hsa-miR-6740-3p, hsa-miR-6745, hsa-miR-675-3p, hsa-miR-6751-3p, hsa-miR-6753-5p, hsa-miR-6756-3p, hsa-miR-6765-5p, hsa-miR-6768-5p, hsa-miR-6769b-3p, hsa-miR-6771-3p, hsa-miR-6775-5p, hsa-miR-6777-5p, hsa-miR-6779-3p,
hsa-miR-6779-5p, hsa-miR-6780a-5p, hsa-miR-6785-5p, hsa-miR-6787-5p, hsa-miR-6788-5p, hsa-miR-6799-5p, hsa-miR-6800-5p, hsa-miR-6805-3p, hsa-miR-6809-3p, hsa-miR-6811-3p, hsa-miR-6813-3p, hsa-miR-6816-5p, hsa-miR-6817-5p, hsa-miR-6818-5p, hsa-miR-6825-5p, hsa-miR-6831-5p, hsa-miR-6833-3p, hsa-miR-6840-3p, hsa-miR-6845-3p, hsa-miR-6847-3p, hsa-miR-6851-5p, hsa-miR-6864-3p, hsa-miR-6867-3p, hsa-miR-6867-5p, hsa-miR-6871-3p,
hsa-miR-6873-3p, hsa-miR-6880-3p, hsa-miR-6880-5p, hsa-miR-6883-5p, hsa-miR-6884-5p, hsa-miR-6885-5p, hsa-miR-6886-3p, hsa-miR-6889-5p, hsa-miR-7106-5p, hsa-miR-7111-3p, hsa-miR-7154-5p, hsa-miR-7156-5p, hsa-miR-7159-5p, hsa-miR-7160-5p, hsa-miR-759, hsa-miR-766-5p, hsa-miR-7847-3p, hsa-miR-7856-5p, hsa-miR-7977, hsa-miR-8055, hsa-miR-8060, hsa-miR-8063, hsa-miR-8072, hsa-miR-8075, hsa-miR-8081,
hsa-miR-8485, hsa-miR-873-3p, hsa-miR-887-5p, hsa-miR-924, hsa-miR-92b-3p, hsa-miR-937-5p, hsa-miR-942-5p, hsa-miR-96-3p, hsa-miR-98-5p
